Organism: Caenorhabditis elegans
Source: WormEnrichr library GO Biological Process 2018
Set type: genes annotated to a Gene Ontology biological process

Genes (56):
marc-1, apc-10, ubc-16, hecw-1, marc-3, ubc-1, marc-6, peli-1, eel-1, Y57A10A.31, marc-4, wwp-1, Y49F6B.9, chn-1, ubc-20, oxi-1, ubc-14, ubr-5, ubc-26, ubc-13, hecd-1, ubc-12, C17H11.6, ari-1.2, ari-2,
ubc-7, cyn-4, ncl-1, lin-41, F56D2.2, ari-1.1, marc-2, par-2, Y92H12A.2, apc-17, pdr-1, marc-5, apc-1, gfi-3, such-1, uev-1, sel-11, ubc-19, ubc-22, ari-1.4, ubc-21, ari-1.3, C28G1.10, etc-1, F56D2.5,
ubc-3, ufd-2, nhl-1, prp-19, emb-30, tag-314

Set: protein polyubiquitination (GO:0000209)
